PMC3806867-pone.0077232.s004.xlsx-VENNTURE Gene List DOWN-4
Homo sapiens, Enrichr library Rummagene signatures

Study: PMC3806867
Set type: gene sets mined from supplementary tables of open-access papers
Resource: https://rummagene.com/

Labelled down (28):
- AHNAK (AHNAK nucleoprotein)
- ANXA5 (annexin A5)
- CAV2 (caveolin 2)
- CCNF (cyclin F)
- CDCA5 (cell division cycle associated 5)
- CDT1 (chromatin licensing and DNA replication factor 1)
- CENPW (centromere protein W)
- CHPT1 (choline phosphotransferase 1)
- EEF1G (eukaryotic translation elongation factor 1 gamma)
- EGFR (epidermal growth factor receptor)
- GAPDH (glyceraldehyde-3-phosphate dehydrogenase)
- GTPBP3 (GTP binding protein 3, mitochondrial)
- HAND1 (heart and neural crest derivatives expressed 1)
- KIAA1549L (KIAA1549 like)
- KIF2C (kinesin family member 2C)
- MT1X (metallothionein 1X)
- MT2A (metallothionein 2A)
- OXTR (oxytocin receptor)
- PCBP2 (poly(rC) binding protein 2)
- PRR11 (proline rich 11)
- RPL10A (ribosomal protein L10a)
- RPS5 (ribosomal protein S5)
- RUNX3 (RUNX family transcription factor 3)
- SUV39H1 (SUV39H1 histone lysine methyltransferase)
- TGFB1I1 (transforming growth factor beta 1 induced transcript 1)
- TMEM14A (transmembrane protein 14A)
- TROAP (trophinin associated protein)
- TUBB6 (tubulin beta 6 class V)
